BTC (Homo sapiens): relations recorded in curated interaction databases

BTC interacts with CALHM4 (BioGRID) [PMID 33961781]; CWC22 (BioGRID) [PMID 33961781]; DNAJC5 (IntAct/BioGRID) [PMID 29997244]; DSG4 (BioGRID) [PMID 33961781]; EGFR (DIP/HPRD) [PMID 9528863, 9662041]; EIF2B1 (BioGRID) [PMID 33961781]; EIF2B2 (BioGRID) [PMID 33961781]; EIF2B3 (BioGRID) [PMID 33961781]; EIF2B4 (BioGRID) [PMID 33961781]; EIF2B5 (BioGRID) [PMID 33961781]; ERBB2 (IntAct/BioGRID/HPRD) [PMID 9662041, 25241761]; ERBB4 (HPRD) [PMID 11254912]; GALNT12 (BioGRID) [PMID 33961781]; GMPPA (IntAct/BioGRID) [PMID 25416956, 26871637]; HEPHL1 (BioGRID) [PMID 33961781]; KPRP (IntAct/BioGRID) [PMID 32296183]; KRT31 (IntAct/BioGRID) [PMID 25416956, 32296183]; KRTAP1-3 (IntAct/BioGRID) [PMID 32296183]; LRRC15 (BioGRID) [PMID 33961781]; MMP9 (HPRD) [PMID 10706134]; S100A3 (BioGRID) [PMID 33961781]; S100A4 (IntAct) [PMID 19740107]; SGTA (IntAct/BioGRID) [PMID 25910212, 32296183]; SGTB (IntAct/BioGRID) [PMID 32296183]; VSIG8 (BioGRID) [PMID 33961781].
BTC interacts with ZDHHC20 (BioGRID) [PMID 33961781]; ZDHHC6 (BioGRID) [PMID 33961781].